Gene set: ETS2 (human)
Species: Homo sapiens
Database: Enrichr library TRANSFAC and JASPAR PWMs
Set type: genes with a predicted binding motif of a transcription factor near the promoter
Resource: http://jaspar.genereg.net/html/DOWNLOAD/

Genes (1340):
A1CF, AAMDC, AATF, ABCB4, ABCC11, ABCC3, ABI1, ABLIM1, ACAP2, ACKR1, ACOT11, ACOXL, ACRV1, ACSM3, ACSS1, ACTC1, ACTR3C, ADAM30, ADAM7, ADAMTS1, ADAMTS10, ADAMTS13, ADAMTS4, ADAMTS5, ADCY3,
ADCY6, ADGRF3, ADGRL1, ADGRL3, ADH4, ADM, ADORA1, AFAP1L2, AFG2B, AFMID, AGGF1, AGL, AGPAT1, AGR3, AGXT2, AHR, AHRR, AIFM2, AIPL1, AKAP13, AKAP4, AKAP9, AKNA, AKR1B10, ALCAM,
ALDH1B1, ALDH3A2, ALDH4A1, ALDOA, ALG1L1P, ALG2, ALG6, AMMECR1, ANG, ANGPTL4, ANK3, ANKEF1, ANKRD45, ANP32E, ANTXR1, ANXA13, AOC3, AOPEP, AP1G2, AP1S2, AP3M1, APBB1IP, APOBEC3B, APOC1, APOH,
APRT, AQP8, AR, ARF3, ARFGEF2, ARFIP2, ARHGAP11A, ARHGAP15, ARHGAP21, ARHGAP23, ARHGAP24, ARHGAP29, ARHGAP36, ARHGEF1, ARID4B, ARMCX1, ARPP19, ARRDC1-AS1, ARRDC2, ARSJ, ASAH2B, ASB2, ASPH, ASRGL1, ATE1,
ATF5, ATM, ATN1, ATP1A1, ATP6V0A4, ATP6V1E1, ATP7B, ATRNL1, ATXN7, ATXN7L1, ATXN7L3, AURKB, AVIL, AWAT1, B4GALT3, BAG3, BCL6, BEND4, BEND7, BEST3, BET1, BEX1, BEX3, BEX5, BLTP2,
BLTP3B, BMP4, BNC1, BNIP5, BRD2, BRD7, BRINP2, BTBD1, BTF3L4, BTG2, BTLA, BTN2A2, BTNL8, C10orf105, C10orf71, C15orf62, C17orf58, C19orf25, C1orf105, C1QBP, C20orf202, C22orf15, C2CD3, C2CD4B, C3orf22,
C3orf62, C4BPB, C5AR2, CA14, CA5B, CABIN1, CABP2, CACNA1B, CACNB2, CACNB3, CACNG2, CALCR, CALCRL, CALML5, CAMTA2, CARD18, CARD19, CARHSP1, CASC3, CASP5, CASP6, CAV1, CBLB, CBLN4, CBR1,
CCDC121, CCDC125, CCDC140, CCDC144A, CCDC144NL, CCDC190, CCDC77, CCDC97, CCER1, CCK, CCKAR, CCL19, CCL26, CCL7, CCNA1, CCR10, CCSER1, CD2, CD207, CD276, CD28, CD320, CD40LG, CD53, CD59,
CD5L, CD6, CD68, CDC7, CDCA7L, CDH11, CDH13, CDH16, CDH7, CDIPT, CDKN1B, CDKN2A, CDX2, CELF3, CELF6, CEP15, CEP63, CEP85, CERKL, CES5A, CETN3, CFAP161, CFAP43, CFAP91, CFAP97D1,
CFTR, CHAF1A, CHAMP1, CHCHD6, CHD1, CHD3, CHIC2, CHMP6, CHN2, CHRM3, CHRNA2, CHRNB2, CHST11, CIMIP4, CISD2, CLDN15, CLDN17, CLDN20, CLEC11A, CLEC14A, CLEC2A, CLEC4D, CLEC7A, CLIC5, CLLU1-AS1,
CLPS, CLTA, CLU, CMC1, CMKLR1, CMPK1, CMTM2, CMTM7, CNDP1, CNGA3, CNGB1, CNMD, CNOT6, CNTN3, CNTN5, CNTNAP1, COL11A2, COL25A1, COL4A6, COPS6, COPZ1, COTL1, COX8C, CPA5, CPEB3,
CPXM1, CRISPLD1, CRKL, CRTC2, CRX, CRYBA4, CRYBG2, CSDE1, CSF2RA, CSH2, CSRNP3, CT45A1, CT45A2, CT45A3, CT45A5, CTNNA3, CTNS, CTSG, CTSK, CUEDC2, CUL4B, CWC27, CXCR2, CYB561D1, CYFIP2,
CYSLTR2, DAB1, DBF4, DBI, DCAF8L2, DCC, DCHS1, DCN, DCUN1D2, DDI2, DEF6, DEFB121, DENR, DEPDC5, DERL3, DEUP1, DHRS1, DHRS13, DHX29, DIAPH3, DIPK2B, DIS3L2, DISC1, DISP2, DLG2,
DLGAP4, DLX5, DMAP1, DMD, DNAH12, DNAI2, DNAJB5, DNASE1, DONSON, DQX1, DSPP, DSTYK, DTWD2, DTX3, DTX4, DUSP3, DYRK2, E2F6, EBF1, EDN1, EED, EFCAB5, EFHC1, EFR3B, EID2,
EIF2AK4, EIF2B5, EIF4A1, EIF4E, EIF4E3, ELAVL4, ELF2, EML4, ENDOD1, ENKUR, ENPP6, ENPP7, EPHB6, EPM2AIP1, EPOR, EPPIN, EPPIN-WFDC6, EPS8L1, EPS8L3, ERAP2, ERG, ERG28, ERGIC1, ERLIN2, ERMP1,
ESYT1, ETV6, EVI5, EYS, F2R, FAAH, FABP6, FABP7, FAM111A, FAM120AOS, FAM167B, FAM170B, FAM174A, FAM186A, FAM3D, FAM47E, FANCF, FANCI, FAS, FATE1, FBL, FBXL19, FBXO8, FCGR2B, FCGR2C,
FCGRT, FCHO2, FDCSP, FGF13, FGF17, FGFR1OP2, FHIP1A, FHIP1B, FHL1, FLI1, FLJ44635, FLRT2, FMNL2, FN1, FNDC9, FOCAD, FOLH1, FOXD4, FOXD4L1, FOXD4L3, FOXK1, FOXO4, FRAT1, FRMD1, FRMPD2,
FRS3, FRZB, FSAF1, FSCN3, FSTL4, FUCA1, GAB1, GABBR1, GABRB2, GABRP, GABRR1, GAD1, GAL3ST4, GALNT15, GAMT, GARIN2, GATA4, GATA5, GATB, GBA2, GCHFR, GCNT3, GDAP1L1, GDF6, GDPD4,
GFI1B, GFRAL, GGA3, GGT1, GGT6, GHR, GJA5, GLMP, GLRA4, GMPR, GNAI1, GNAQ, GNAT2, GNRHR, GOLM1, GORASP2, GP2, GP5, GPBP1, GPC4, GPD2, GPN1, GPR161, GPR35, GRAMD1A,
GRAMD1C, GRAMD2A, GRAP2, GREB1, GRM5, GSC, GSTA5, GSTM4, GSTO1, GTF2F1, GTF2H2, GTF2H2C, GTF2H2C_2, H2BC18, HACD1, HAL, HAPLN3, HBD, HCCS, HCN1, HCRT, HDAC7, HDLBP, HECTD2, HELLS,
HEPACAM, HEPACAM2, HES3, HESX1, HEYL, HHIPL2, HIBCH, HIP1R, HJURP, HJV, HK2, HLA-DRB4, HMCN1, HMGN1, HOOK1, HOXA1, HOXA2, HOXA7, HOXC9, HOXD10, HPF1, HPS3, HPS6, HRH2, HRH3,
HS3ST3A1, HSD17B13, HSF2BP, HSPA1B, HTR1E, HTR2A, HTR4, HTRA2, IARS1, ID2, IDI2, IDO1, IFI27, IFI44, IFIT3, IFNLR1, IFT20, IFT25, IFT74, IGF2BP1, IGFL2, IGSF5, IKBKB, IL11RA, IL13RA1,
IL17A, IL1RAP, IL22RA1, IL36RN, IL4I1, IL7, ILK, INSC, INTS9, INTU, IPCEF1, IQCB1, IRAK3, IRF3, ISCU, ITGA5, ITPKA, ITPR1, JRK, KALRN, KASH5, KCNAB1, KCNB1, KCNE2, KCNE3,
KCNE4, KCNE5, KCNH7, KCNIP2, KCNJ10, KCNK1, KCNK10, KCNK15, KCNK3, KCNMB2, KCNQ3, KCNQ5, KCNT2, KCNU1, KCTD1, KCTD20, KCTD3, KDM3B, KDM7A, KIAA0825, KIAA1614, KICS2, KIF5A, KIF5B, KLF7,
KLHDC1, KLHL17, KLHL22, KLHL24, KLHL31, KLK12, KLK6, KPNA4, KRT12, KRT33B, KRT80, KRT82, KRT85, KRTAP1-3, KRTAP10-1, KRTAP12-2, KRTAP19-8, KRTAP27-1, KRTAP4-2, KRTAP4-4, KRTAP4-8, KRTAP9-4, KRTAP9-8, KRTDAP, L3MBTL3,
LACTB, LAD1, LAMA2, LARP1, LASP1, LCE2A, LCMT2, LCORL, LDAH, LEAP2, LEF1, LGALS2, LGALS9, LHFPL7, LHX9, LIMS1, LIMS2, LINC02915, LINGO2, LINS1, LITAF, LMBRD2, LMNA, LMO2, LNX1,
LOC100132396, LOC390595, LOC390940, LOC642587, LOX, LRFN2, LRFN5, LRIT3, LRMDA, LRRC15, LRRC19, LRRC31, LRRC36, LRRC49, LRRC4B, LRRC74A, LRRIQ1, LRRN4CL, LRTM2, LSM1, LSM3, LTF, LUC7L2, LUZP4, LYG1,
LYN, LYPD6, MACF1, MAD1L1, MAEL, MAF, MAGEF1, MALL, MAP3K1, MAPK10, MAPK1IP1L, MARVELD1, MAT2B, MATR3, MB21D2, MBD1, MBD2, MBD3L3, MBD3L4, MBD3L5, MBNL3, MCTP2, MED19, MELK, MEPCE,
METTL25B, METTL9, MFAP5, MGAT5B, MIA2, MIDEAS, MIF4GD, MINK1, MIPOL1, MIR9-1HG, MIS18A, MITF, MKLN1, MLIP, MLLT3, MLN, MMD2, MME, MMP2, MMP27, MMP3, MMS19, MOB3C, MON1A, MORF4L2,
MPO, MPP1, MPPED2, MPZL2, MR1, MRPL2, MRPL33, MRPL44, MRPL50, MRPS11, MRPS15, MRPS25, MRRF, MRS2, MS4A3, MTERF2, MTFR1L, MTHFD2L, MTIF2, MTURN, MUC16, MUC17, MUC21, MX1, MYH13,
MYH2, MYL1, MYO10, MYO1E, MYOM3, NAA50, NAALADL1, NAE1, NANOG, NANOS1, NAP1L1, NAP1L5, NAT8B, NAV2, NBEA, NBPF15, NCBP3, NDUFA5, NDUFA8, NDUFAF4, NDUFC2, NDUFC2-KCTD14, NDUFS2, NEK4, NEK6,
NET1, NEUROD4, NEUROG3, NEXMIF, NFATC4, NFS1, NFYA, NHS, NIPAL4, NIPSNAP2, NKX3-1, NME8, NMNAT2, NMNAT3, NOC2L, NOCT, NOS1, NOS2, NOTCH4, NPHP4, NQO2, NR0B1, NR1H4, NR3C1, NRDE2,
NTRK3, NUBPL, NUP62, NYNRIN, OAZ3, OCIAD1, OLFM4, OLIG3, OPRD1, OPTC, OR2B2, OR52K1, OR9Q1, OSBPL7, OSGIN1, OTUD6A, P2RX1, P2RY6, PAICS, PAIP2B, PAK4, PALM2AKAP2, PAPPA2, PAQR5, PARP14,
PARP4, PARP9, PATE1, PAX4, PC, PCBP4, PCDH17, PCDH18, PCDH20, PCDH8, PCDHA2, PCDHA4, PCDHAC1, PCDHGA8, PCNX2, PCSK1, PCTP, PDCD1LG2, PDE1B, PDE4B, PDE4D, PDK2, PDRG1, PECR, PEG3,
PEPD, PEX3, PFN3, PGA3, PGA4, PGA5, PGAP6, PGBDF, PGM2L1, PGRMC2, PHACTR1, PHACTR2, PHC1, PHF7, PI3, PI4K2B, PID1, PIGY, PIK3C2B, PIK3CD, PIK3R5, PIM1, PKDCC, PKHD1L1, PKIA,
PLA2G2A, PLA2G2F, PLCB4, PLCL2, PLCXD1, PLEK2, PLEKHB1, PLEKHG7, PLEKHO2, PLK4, PLS1, PLXNC1, PNPLA1, POFUT1, POLM, POM121, POM121C, PON2, PON3, POPDC2, POSTN, POU2AF2, PPARGC1B, PPFIA2, PPIP5K1,
PPM1L, PPME1, PPP1R12A, PPP1R1A, PPP1R42, PPP2R2A, PPP3CB, PPP4R3B, PRAMEF1, PRAMEF8, PRB4, PRDM1, PREX1, PRG2, PRKAA2, PRKAB2, PRMT2, PRMT5, PRR29, PRR5L, PRSS1, PRSS16, PRSS3, PSIP1, PTGFRN,
PTN, PTPN4, PTPRB, PVALB, PXT1, PYCR1, PYM1, QPRT, QTMAN, RAB37, RAB3IP, RAB40AL, RAB41, RAD51C, RAI14, RALGAPA1, RALGPS1, RALY, RAP1GAP, RAPGEF3, RARA, RARRES2, RASA1, RBAK, RBAK-RBAKDN,
RBFOX1, RBIS, RBM47, RBMS3, RBMXL2, REDIC1, REM2, REPIN1, RETREG1, RFX4, RGL1, RGS10, RGS2, RGS4, RGS7, RHCE, RHD, RHEBL1, RHOH, RLIM, RMP64, RNASE4, RNASEH2C, RNF103-CHMP3, RNF115,
RNF144B, RNF25, RNF5, RNF8, RNFT2, ROBO2, RORB, RPL10A, RPL10L, RPL15, RPL38, RPRM, RPS6KC1, RPUSD4, RRAGB, RRBP1, RSPH4A, RSPO2, RSPO3, RTN1, RUBCNL, RUMY1, RUMY2, RUSC2, S100A3,
SAA1, SAMD3, SARNP, SASH1, SATB2, SBF2, SBK1, SCARB2, SCN3B, SCNN1G, SCRG1, SCRT1, SCT, SDCBP2, SDR42E1, SEC62, SEC63, SEL1L, SELENOH, SELENOK, SELL, SEMG2, SERP1, SERPINF2, SERPINI1,
SESN2, SETDB2, SETMAR, SF3B2, SFMBT2, SFN, SFTA2, SFXN4, SGK1, SH2D4A, SH3GL1, SHC3, SHC4, SHROOM1, SIDT1, SIGLEC15, SIK1, SIN3A, SIPA1L2, SIRPA, SIX2, SKAP2, SKP2, SLC13A4, SLC15A2,
SLC16A9, SLC17A1, SLC19A1, SLC1A4, SLC22A11, SLC22A20P, SLC23A2, SLC24A4, SLC24A5, SLC25A11, SLC25A28, SLC25A30, SLC25A6, SLC26A6, SLC27A3, SLC29A4, SLC30A9, SLC35F1, SLC41A1, SLC44A1, SLC51A, SLC5A1, SLC5A2, SLC5A9, SLC6A1,
SLC9B1, SLC9C2, SLF2, SLFN12, SLIT3, SLITRK1, SLITRK2, SMAD4, SMARCC2, SMC6, SMG1, SMPD1, SMR3A, SMR3B, SMTNL2, SNAI1, SNAI2, SNF8, SNX17, SNX19, SNX2, SOST, SOWAHD, SOX10, SOX14,
SOX2, SOX4, SP7, SPACDR, SPATA22, SPATA7, SPATA8, SPDYA, SPEM2, SPINK6, SPRR1B, SPRR2B, SPRR2D, SPRR2E, SPRR2F, SPRR3, SRP19, SRP9, SRPK1, SSBP2, SSH1, SSX2IP, SSX7, ST6GAL1, ST8SIA4,
STARD13, STEAP3, STK10, STK38L, STRA6, STRN3, STS, STX19, STX7, STXBP2, SUCO, SUFU, SULT1C2, SULT2B1, SULT6B1, SUN5, SUPT16H, SVOPL, SYBU, SYDE1, SYK, SYNCRIP, SYNE1, SYT1, SZT2,
TANK, TARBP2, TARDBP, TARS1, TBC1D31, TBC1D4, TBC1D8B, TBCA, TBCK, TBX19, TBXAS1, TCAF2, TCAIM, TCEAL6, TCF23, TDRD1, TENM4, TEP1, TES, TET1, TFAP2B, TFAP2D, TG, TGFA, THAP9,
THBD, THSD7A, TIFAB, TIGD4, TIMELESS, TIMM10, TIMM10B, TINAG, TLCD3B, TM4SF1, TM4SF18, TMCO6, TMEM132E, TMEM201, TMEM207, TMEM208, TMEM213, TMEM214, TMEM217, TMEM222, TMEM229A, TMEM267, TMEM268, TMEM270, TMEM51,
TMOD4, TMPRSS11A, TMPRSS11B, TMPRSS13, TMPRSS6, TMSB4X, TMSB4XP8, TMT1A, TNF, TNFRSF10B, TNFRSF19, TNFSF10, TNFSF12, TNFSF12-TNFSF13, TNFSF15, TNIP2, TNN, TNS1, TOR1A, TOR2A, TP53I3, TP63, TRAPPC8, TRIM13, TRIM24,
TRIM31, TRIM39-RPP21, TRIM4, TRIM49, TRIM49C, TRIM69, TRIM9, TRIP11, TRPC3, TRPC6, TSGA10, TSHR, TSHZ3, TSPAN19, TSPAN5, TSPAN9, TSPYL2, TSTD1, TTC21B, TTC27, TTC29, TTC9B, TTPA, TTPAL, TUB,
TXK, TXLNGY, TXNIP, TXNRD1, U2SURP, UBA1, UBAP2L, UBD, UBE2D1, UBE2T, UBR2, UCP3, UNC5D, UPK1B, UROS, USF3, USH1C, USO1, USP21, USP24, USP27X, USP38, USP54, UST, UTP4,
UXT, VAV1, VAX2, VCF2, VEGFA, VEPH1, VEZF1, VPS4B, VSIG4, VTI1A, VWF, WDFY2, WDFY3, WDR37, WDR54, WDR7, WEE2, WFDC10A, WFDC5, WSB2, WWOX, XKR7, YAP1, YIPF6, YWHAB,
ZBTB20, ZBTB44, ZBTB9, ZC3H3, ZDHHC22, ZEB1, ZFP42, ZFR, ZIM2, ZKSCAN4, ZMIZ2, ZNF112, ZNF114, ZNF157, ZNF17, ZNF225, ZNF25, ZNF280A, ZNF300, ZNF358, ZNF366, ZNF384, ZNF41, ZNF45, ZNF493,
ZNF512B, ZNF552, ZNF581, ZNF589, ZNF608, ZNF619, ZNF627, ZNF629, ZNF662, ZNF668, ZNF683, ZNF709, ZNF71, ZNF710, ZSCAN31
